Organism: Gallus gallus
Source: Gene Ontology annotations
Aspect: molecular function
Evidence codes: IBA biological aspect of ancestor; IEA electronic annotation

Genes annotated directly (2):
- PRDX3 (peroxiredoxin 3): enables, IBA; IEA
- PRDX1 (peroxiredoxin 1): enables, IBA

GO term: thioredoxin peroxidase activity
Catalysis of the reaction: [thioredoxin]-dithiol + H2O2 = [thioredoxin]-disulfide + H2O.
Identifier: GO:0008379
Synonyms: thiol peroxidase activity; TPx activity; TrxPx activity
Parent terms: is a thioredoxin-dependent peroxiredoxin activity
